autosomal recessive nonsyndromic deafness 7
Caenorhabditis elegans, Alliance of Genome Resources disease annotations

An autosomal recessive nonsyndromic deafness that is characterized by prelingual onset with severe to profound, stable hearing loss and has material basis in mutation in the TMC1 gene on chromosome 9q21.

Identifier: DOID:0110520
Synonyms: autosomal recessive deafness 11; autosomal recessive deafness 7; AUTOSOMAL RECESSIVE NONSYNDROMIC HEARING LOSS 7; DFNB11; DFNB7
Parent terms: is a autosomal recessive nonsyndromic deafness
Evidence codes: IEA electronic annotation

Associated genes (1):
- tmc-1 (Transmembrane channel-like protein 1): implicated via orthology, IEA based on TMC1 (Hsa), Tmc1 (Mmu)
